Organism: Arabidopsis thaliana
Source: Gene Ontology annotations
Aspect: biological process
Evidence codes: IBA biological aspect of ancestor; IDA direct assay; IEA electronic annotation; IMP mutant phenotype

Genes annotated directly (7):
- AT4G22305 (alpha/beta-Hydrolases superfamily protein): involved in, IDA PMID:19918071
- AT4G24160 (alpha/beta-Hydrolases superfamily protein): involved in, IBA
- AT5G38360 (alpha/beta-Hydrolases superfamily protein): involved in, IBA
- ATS2 (Phospholipid/glycerol acyltransferase family protein): involved in, IBA
- PLDP1 (phospholipase D P1): involved in, IEA
- PLDP2 (phospholipase D P2): involved in, IEA
- RBL10 (RHOMBOID-like protein 10): acts upstream of or within, IMP PMID:31062431

GO term: phosphatidic acid biosynthetic process
The chemical reactions and pathways resulting in the formation of phosphatidic acid, any derivative of glycerol phosphate in which both the remaining hydroxyl groups of the glycerol moiety are esterified with fatty acids.
Identifier: GO:0006654
Synonyms: phosphatidate biosynthesis; phosphatidic acid anabolism; phosphatidic acid biosynthesis; phosphatidic acid formation; phosphatidic acid synthesis
Parent terms: is a phosphatidic acid metabolic process; is a glycerophospholipid biosynthetic process
